Disease: Caffey disease
Species: Homo sapiens
Database: Alliance of Genome Resources disease annotations
Description: A bone inflammation disease that causes bone changes, soft tissue swelling and irritability in infants. The disease has been associated with COL1A1 gene. It has symptom soft-tissue swelling, has symptom bone lesions, and has symptom irritability.
Identifier: DOID:4257
Synonyms: Caffey De Toni Silvermann Syndrome; congenital cortical hyperostoses; cortical congenital hyperostosis; Familial Caffey's Disease; Familial Caffey Disease; Familial Caffeys Disease
Parent terms: is a hyperostosis; is a osteochondrodysplasia; is a bone inflammation disease; is a Infant, Newborn, Diseases
Child terms with annotated genes: Kenny-Caffey syndrome (2)
Evidence codes: IAGP association of genotype and phenotype

Associated genes (1):
- COL1A1 (collagen type I alpha 1 chain): implicated, IAGP PMID:17309652; IAGP PMID:15864348; IAGP

Further genes annotated to more specific terms (2):
FAM111A TBCE
